Compound: ML381
Species: Homo sapiens
Database: Probes & Drugs

Targets (5):
- CHRM5 (cholinergic receptor muscarinic 5): antagonist; biochemical pActivity 6.3; cellular pActivity 6.35
- CHRM2 (cholinergic receptor muscarinic 2): antagonist; biochemical pActivity 4.52
- CHRM4 (cholinergic receptor muscarinic 4): antagonist; biochemical pActivity 4.52
- CHRM3 (cholinergic receptor muscarinic 3): antagonist; biochemical pActivity 4.52
- CHRM1 (cholinergic receptor muscarinic 1): antagonist; biochemical pActivity 5.0
